PC(P-18:1(11Z)/18:1(11Z))
Homo sapiens, Harmonizome dataset HMDB Metabolites of Enzymes

Link: http://www.hmdb.ca/metabolites/HMDB11275
Set type: metabolite
Association: protein-metabolite associations by manual literature curation
Measurement: association by literature curation

Genes (72):
- CHPT1 (choline phosphotransferase 1)
- LPCAT1 (lysophosphatidylcholine acyltransferase 1)
- PLD6 (phospholipase D family member 6)
- PLA2G4C (phospholipase A2 group IVC)
- SGMS1 (sphingomyelin synthase 1)
- PEBP1 (phosphatidylethanolamine binding protein 1)
- PLSCR5 (phospholipid scramblase family member 5)
- PLA2G2F (phospholipase A2 group IIF)
- PCYT1A (phosphate cytidylyltransferase 1A, choline)
- PLA2G12A (phospholipase A2 group XIIA)
- PLD1 (phospholipase D1)
- ATP10B (ATPase phospholipid transporting 10B (putative))
- LRAT (lecithin retinol acyltransferase)
- PITPNM1 (phosphatidylinositol transfer protein membrane associated 1)
- ATP8B2 (ATPase phospholipid transporting 8B2)
- BDH1 (3-hydroxybutyrate dehydrogenase 1)
- PITPNA (phosphatidylinositol transfer protein alpha)
- ARFGAP1 (ARF GTPase activating protein 1)
- ATP11B (ATPase phospholipid transporting 11B (putative))
- ATP8B4 (ATPase phospholipid transporting 8B4 (putative))
- PITPNB (phosphatidylinositol transfer protein beta)
- SGMS2 (sphingomyelin synthase 2)
- PLA2G6 (phospholipase A2 group VI)
- ATP10A (ATPase phospholipid transporting 10A (putative))
- PLSCR4 (phospholipid scramblase 4)
- PLA2G4A (phospholipase A2 group IVA)
- ATP8A2 (ATPase phospholipid transporting 8A2)
- PLD3 (phospholipase D family member 3)
- PCTP (phosphatidylcholine transfer protein)
- LCAT (lecithin-cholesterol acyltransferase)
- APOA5 (apolipoprotein A5)
- PLSCR3 (phospholipid scramblase 3)
- PLCD3 (phospholipase C delta 3)
- PLA2G4D (phospholipase A2 group IVD)
- PLA2G2A (phospholipase A2 group IIA)
- CEPT1 (choline/ethanolamine phosphotransferase 1)
- CHKA (choline kinase alpha)
- PEMT (phosphatidylethanolamine N-methyltransferase)
- PLA2G4F (phospholipase A2 group IVF)
- PLD2 (phospholipase D2)
- PLA2G3 (phospholipase A2 group III)
- PLA2G2C (phospholipase A2 group IIC)
- MOGAT2 (monoacylglycerol O-acyltransferase 2)
- PLSCR1 (phospholipid scramblase 1)
- PITPNM3 (PITPNM family member 3)
- PEBP4 (phosphatidylethanolamine binding protein 4)
- ATP10D (ATPase phospholipid transporting 10D (putative))
- PLA2G5 (phospholipase A2 group V)
- PLA2G1B (phospholipase A2 group IB)
- PCYT1B (phosphate cytidylyltransferase 1B, choline)
- PLA2G10 (phospholipase A2 group X)
- ATP8B3 (ATPase phospholipid transporting 8B3)
- LPCAT2 (lysophosphatidylcholine acyltransferase 2)
- ATP11C (ATPase phospholipid transporting 11C (ATP11C blood group))
- PLTP (phospholipid transfer protein)
- PNPLA6 (patatin like domain 6, lysophospholipase)
- PLSCR2 (phospholipid scramblase 2)
- PLA2G4B (phospholipase A2 group IVB)
- PLA2G2E (phospholipase A2 group IIE)
- PLA2G4E (phospholipase A2 group IVE)
- ATP8A1 (ATPase phospholipid transporting 8A1)
- ATP9A (ATPase phospholipid transporting 9A)
- PLD4 (phospholipase D family member 4)
- ATP11A (ATPase phospholipid transporting 11A)
- PLB1 (phospholipase B1)
- PITPNM2 (phosphatidylinositol transfer protein membrane associated 2)
- PTDSS1 (phosphatidylserine synthase 1)
- PLA2G2D (phospholipase A2 group IID)
- ATP8B1 (ATPase phospholipid transporting 8B1)
- SCGB1A1 (secretoglobin family 1A member 1)
- LPCAT3 (lysophosphatidylcholine acyltransferase 3)
- ABCB4 (ATP binding cassette subfamily B member 4)
